Transcription factor: ZNF775 (zinc finger protein 775)
Species: Homo sapiens
Database: ChEA3 tissue library, prostate
Content: genes co-expressed with the factor in samples of this tissue

Co-expressed genes (300):
VPS37D, PPP1R35, ZNF212, GNB2, FIS1, ZNF282, NUDT18, LRRC73, ZNF815P, COX7A2, SH2B2, RGS14, UBE2M, TMEM120A, AC002310.11, MRPL53, CHCHD6, UFSP1, ZNF777, UQCRC1, FKBP8, BRAT1, R3HCC1, EGFL7, SNTA1,
METTL27, TOR2A, ZNF34, CCDC61, INTS15, LY86, ZNF467, KRABD3, YJU2, ZNF653, TMEM129, GFRA2, MZT2B, LRWD1, INTS9, TMUB1, DBN1, TBCC, MOSPD3, NTHL1, PRDX5, CPSF4, PARD6A, ARF5, PEX39,
ZBTB12, ZNF622, LAMTOR4, KAT5, TCEA2, NPAS1, ENKD1, ATP6V1G2, ZHX1-C8orf76, FASTK, DNPH1, TRAPPC14, RELL2, GRK6, MEPCE, PEX11G, CATSPER3, CCAR2, TMCO6, MAMSTR, RNF130, NCAPH2, NFKBIL1, BLOC1S4, ENDOG,
DPY19L2P3, RBM42, SSC4D, MRPS24, ZNF787, REPIN1, NUBP2, POR, TRAPPC1, ART5, VDAC3, TSNAXIP1, ZNF696, PPP1R3F, ZMAT2, SCAND1, FKBPL, XAB2, GET3, SIRT6, LAMTOR2, COPE, ADCK2, HSPBP1, GPS1,
MIR1199, TMEM238, PRKAR1B, TAB1, ZKSCAN4, MYOZ1, RFXANK, POLRMT, MRPL41, SMIM29, ZNHIT2, NRF1, LEMD2, TUT1, RNF25, RPL28, UBXN6, EEFSEC, POP7, KIF25, NDOR1, GUK1, BORCS6, USP19, ZBTB22,
CASTOR1, C6orf136, APOM, ATP5MF-PTCD1, CAP2, RNF167, CCDC102A, STUB1, LENG1, OCEL1, CCDC167, PRIMPOL, RIBC1, TEX264, SSNA1, TWF2, VIP, PMM1, MRPL15, HELQ, RPS16, CARD9, NYAP1, CEP131, EIPR1,
AC004967.7, SAP25, SNX17, CCDC124, RP1-302G2.5, PKD2L1, PRMT1, GPANK1, LMAN2, MON1A, TMEM147, C8orf48, TACO1, BCL7B, IRF5, RAB3IL1, PWWP2B, ODAD4, CHMP7, AL358852.1, ABHD6, TRPT1, AP2M1, THOP1, RASGEF1C,
ZNF837, STK32C, BLVRB, DYNC1I1, RPP25L, CD81, CCDC22, CAMLG, SLC2A8, STOML2, BCL2L12, DDX41, SLC2A4RG, HDAC11, TMED1, RIT2, ATOX1, DRC10, COX7C, TRIM28, TSSC4, DNAAF11, SF3B5, PRCC, CLDN23,
INTS1, RPL8, BAP1, ADAT3, VARS2, EVI5L, TRMT61B, CDK20, UNC5CL, AC004985.12, GCHFR, SLC4A2, DEAF1, ZCWPW1, USP39, CNNM3, STK25, SLC33A2, SCAF1, CNPY3, BNIP1, PCYT2, ABLIM2, NELFB, CHLSN,
PPM1M, MRPL4, BAD, SH3GL1P3, HCST, NELFA, AURKC, REEP4, CDK5, MPG, PRR7, GJD3, BAG6, TBX20, DOK3, JOSD2, ZBED10P, DHRS11, PCSK4, STYXL1, HYAL2, STARD3, DTNBP1, KRT83, GPX4,
DEF6, LAGE3, PRRT1, GUSB, RNF126, NUDT16L1, GET4, FXR2, B4GALT7, NDUFB2, TSPAN17, PRRT4, FZD9, TP53I13, POLR2J, PGLS, AC002985.3, RARRES2, PINX1, TAF6, B3GAT3, CHCHD2, NAPRT, PILRA, RNF5,
MAPRE3, DGCR6L, DUS3L, PDF, AC008592.3, COXFA4, SNX8, PNPLA6, TMEM176B, FAM50B, NAT14, TSC22D4, SAC3D1, NOC4L, PAXX, TRIM50, MAP3K10, TBC1D13, NT5M, FRS3, ZMYND19, HAND1, ABHD8, HEXIM2, MCOLN1
